# peptide hormone receptor binding

Organism: Homo sapiens
Source: Harmonizome dataset GO Molecular Function Annotations 2025
Set type: molecular function
Association: gene-molecular function associations from curated gene annotations
Measurement: association by literature curation

Interacting selectively and non-covalently with a receptor for peptide hormones. (Gene Ontology, GO_0051428)

Genes (14):
- ADCYAP1 (adenylate cyclase activating polypeptide 1)
- CPAMD8 (C3 and PZP like alpha-2-macroglobulin domain containing 8)
- GHRH (growth hormone releasing hormone)
- GNRH1 (gonadotropin releasing hormone 1)
- GNRH2 (gonadotropin releasing hormone 2)
- GPHA2 (glycoprotein hormone subunit alpha 2)
- GPHB5 (glycoprotein hormone subunit beta 5)
- LEP (leptin)
- PSMC5 (proteasome 26S subunit, ATPase 5)
- PTHLH (parathyroid hormone like hormone)
- PTRH2 (peptidyl-tRNA hydrolase 2)
- RIPK2 (receptor interacting serine/threonine kinase 2)
- UCN2 (urocortin 2)
- UCN3 (urocortin 3)

Link: http://amigo.geneontology.org/amigo/term/GO:0051428
